Organism: Homo sapiens
Source: Harmonizome dataset GO Biological Process Annotations 2025
Set type: biological process
Association: gene-biological process associations from curated gene annotations
Measurement: association by literature curation

Genes (15):
- ADCY10 (adenylate cyclase 10)
- ARRDC1 (arrestin domain containing 1)
- CABYR (calcium binding tyrosine phosphorylation regulated)
- CCDC40 (coiled-coil domain 40 molecular ruler complex subunit)
- DNAAF11 (dynein axonemal assembly factor 11)
- DNAAF19 (dynein axonemal assembly factor 19)
- DNAAF2 (dynein axonemal assembly factor 2)
- DNAAF4 (dynein axonemal assembly factor 4)
- ROPN1L (rhophilin associated tail protein 1 like)
- SPA17 (sperm autoantigenic protein 17)
- SPAG17 (sperm associated antigen 17)
- SPAG6 (sperm associated antigen 6)
- SPEF2 (sperm flagellar and cilia associated 2)
- TSG101 (tumor susceptibility 101)
- WWP2 (WW domain containing E3 ubiquitin protein ligase 2)

Gene list: extracellular transport
The transport of substances that occurs outside cells. (Gene Ontology, GO_0006858)
Link: http://amigo.geneontology.org/amigo/term/GO:0006858
